# myopathy with extrapyramidal signs

Organism: Danio rerio
Source: Alliance of Genome Resources disease annotations
Evidence codes: IEA electronic annotation

A myopathy characterized by early childhood onset of proximal muscle weakness, with development of progressive extrapyramidal motor signs in most patients, and learning disabilities that has material basis in compound heterozygous or homozygous mutation in the MICU1 gene on chromosome 10q22.1.

Associated genes (1):
- micu1 (mitochondrial calcium uptake 1): implicated via orthology, IEA based on MICU1 (Dme), MICU1 (Hsa)

Identifier: DOID:0111335
Synonyms: MICU1-RELATED CONDITION; MICU1-RELATED DISORDERS; MPXPS; proximal myopathy with extrapyramidal signs
Parent terms: is a autosomal recessive disease; is a myopathy; is a Muscle Weakness
